new growing cell tip
Macaca mulatta, Gene Ontology annotations

A cell tip that was newly formed at the last cell division, and that has started to grow after the cell has activated bipolar cell growth (i.e. in which new end take-off, NETO, has taken place). New end take-off is when monopolar cells initiate bipolar growth.

Identifier: GO:0035841
Synonyms: new cell tip after activation of bipolar cell growth; post-NETO new cell end; post-NETO new cell tip; post-new end take-off new cell tip
Parent terms: is a growing cell tip
Aspect: cellular component
Evidence codes: IEA electronic annotation

Genes annotated directly (1):
- GRM6 (glutamate metabotropic receptor 6): located in, IEA
